# Breast HMT-3522 BTO:0003884 HMT-3522-S1 R2-1

Organism: Homo sapiens
Source: Enrichr library ProteomicsDB 2020
Set type: proteins with high abundance in a cell line or tissue by mass spectrometry
Resource: https://www.proteomicsdb.org/

Genes (460):
A1BG, ABCA13, ABCF2, ABCG1, ABHD14B, ACAT1, ACOT9, ADAT1, ADCK5, ADK, ADSL, AHCY, AHDC1, AHNAK2, AK6, AKR1A1, AKR1B1, AKR1D1, AKT1S1, ALDH1L1, ALG13, AMOT, ANGEL2, ANKRD50, ANP32B,
AP2B1, AP3D1, AP3M2, AP5Z1, APBB2, APPBP2, ARF1, ARHGAP1, ARHGAP39, ARHGEF5, ARK2N, ARL2BP, ARNT, ASNS, ASS1, ATG7, ATIC, ATN1, ATP10B, ATP5PO, ATP6AP1, ATP6V0C, B4GALT7, BAG3, BARD1,
BAZ1A, BAZ2B, BCAR3, BCKDK, BCL9L, BCOR, BID, BOD1, C11orf68, C2orf76, CA12, CAD, CASZ1, CBFA2T2, CBR1, CDK8, CELF1, CELSR2, CEP152, CHTF8, CLPP, COL17A1, COMMD5, COMMD9, COPS2,
COPS4, COQ6, CSNK1A1, CSPP1, CYCS, CYRIB, DBR1, DCAF16, DCXR, DERL1, DHCR7, DHRS4, DLST, DMD, DOCK4, DPP9, DPY19L1, DUSP23, DYNC1I1, EBP, EDEM3, EEF1E1, EEF1G, EEF2, EHD2,
EIF3B, EIF3F, EIF4A1, EIF4E, ELAPOR1, ELMO3, EML1, EPC1, ERAL1, ESD, ETV3, EVI5, FAAP100, FAM120C, FAM91A1, FAU, FBXL12, FBXL18, FBXO22, FBXO3, FCER1G, FITM2, FKBP4, FKBP5, FLRT3,
FLYWCH2, FNTB, FOXK1, FOXP1, FRMD6, G6PD, GART, GFUS, GLRX2, GLRX3, GNB1L, GOT1, GOT2, GPI, GPR107, GSPT1, GSTT1, GTF2IRD1, GYG1, HACL2, HDAC8, HEATR6, HID1, HIGD2A, HIKESHI,
HINT2, HOMER3, HPDL, HPS3, HPS5, HSP90AB4P, HSPBP1, HTRA1, IFT140, IFT27, IPO4, IRAK1, ISOC2, ITGA3, ITGB8, ITIH3, ITPA, KANK1, KATNAL2, KAZN, KCTD3, KDELR2, KDM5B, KDM6A, KGD4,
KRT14, KRT2, KRT4, KRT5, KRT6A, KRTCAP2, LAMC2, LAMTOR1, LARP6, LATS1, LMTK2, LPIN1, LPIN3, LXN, MAML1, MANSC1, MANSC4, MAOA, MAVS, MAZ, MBNL2, MDP1, MED13L, MED15, MED19,
MED25, MED9, MID1IP1, MMS19, MMS22L, MOCS3, MPDU1, MRPL15, MRPL3, MRPL33, MRPL4, MRPS11, MRPS14, MRPS18C, MRPS25, MRPS34, MT-ATP6, MT-ND4, MTFMT, MTX1, MTX2, MYG1, NAA35, NAA38, NAA50,
NAF1, NCKAP1, NDEL1, NDRG1, NDUFAB1, NDUFS2, NFIX, NHEJ1, NHLRC2, NIPSNAP3A, NME6, NPEPL1, NRBP1, NRP1, NSMAF, NUDT19, NUDT8, NUDT9, NUTF2, OCRL, OR1M1, OSBPL5, OSBPL6, OTUB1, PA2G4,
PAFAH1B3, PCBD2, PCK2, PCMT1, PCMTD1, PDCD10, PDCD6, PDXK, PHF12, PHF21A, PHKG2, PI4K2A, PICALM, PKP1, PLEK2, PLXNA2, PNP, POLE2, POLI, POP7, PPIC, PPIF, PPP1CA, PPP1R13L, PPP2R5C,
PPP3CA, PPP6C, PPT1, PRKAG2, PRMT1, PRMT5, PRMT6, PROCR, PSAT1, PSEN1, PSMA1, PSMA2, PSMA4, PSMB2, PSMB3, PSMB4, PSMB5, PSMB7, PSMD2, PSMD4, PSMD5, PSMG4, PSPH, PTPRE, PUF60,
PUS7L, PYCR1, PYCR3, PYGO2, PZP, QKI, QTRT1, RAB1B, RAB3D, RAB40C, RABAC1, RABIF, RAC1, RAD23B, RANGAP1, RAP2C, RARS1, RAVER2, RBFOX2, REST, RGL2, RP9, RPL14, RPL18A, RPL19,
RPL21, RPL29, RPL3, RPL32, RPL35, RPL36, RPL37A, RPL4, RPL5, RPL6, RPL7A, RPL8, RPL9P8, RPLP0, RPP14, RPP40, RPS11, RPS13, RPS14, RPS15A, RPS16, RPS2, RPS23, RPS24, RPS29,
RPS3, RPS4X, RPS5, RPS6KB1, RPS7, RPS9, RSAD1, RTTN, SCAMP1, SDSL, SEC14L2, SEC23A, SEC24B, SELENOI, SELENOT, SENP8, SEPHS1, SEPHS2, SERPINA7, SERPIND1, SERPINE1, SETD7, SHB, SHMT2, SIK2,
SIX4, SLC25A17, SLC31A1, SLC35F2, SLC3A2, SLC5A6, SLC7A1, SLIRP, SMG5, SMN2, SMPD1, SNRPE, SPRYD7, SQLE, SREBF2, SSH3, STARD13, STC2, STK25, SUCLG1, SURF4, SYPL1, TAF9, TBC1D25, TBX3,
TEAD1, TGFBI, THAP4, THG1L, THUMPD2, TM9SF3, TMCO1, TMED1, TMED10, TMEM14C, TMEM161A, TMEM33, TMEM68, TNK1, TNPO2, TNRC18, TNRC6C, TNS4, TPBG, TPCN1, TPD52L1, TRERF1, TRIM14, TRIM29, TRIM47,
TRIP13, TRIP6, TRMT13, TSKU, TSPAN10, TSPAN4, TSR3, TTC17, TTC5, TTI2, TTLL12, TTPAL, TUBB3, TUBB4A, TUBB6, TUT4, TXNDC17, TYSND1, TYW1, UBA5, UMPS, USP40, VPS11, VPS29, WDR73,
WLS, YIF1B, ZBTB2, ZDHHC3, ZFP36L2, ZFTRAF1, ZHX1, ZNF787, ZNRF1, ZYG11B
